Organism: Bos taurus
Source: Gene Ontology annotations
Aspect: biological process
Evidence codes: IBA biological aspect of ancestor; IEA electronic annotation; IMP mutant phenotype; ISS sequence or structural similarity

Genes annotated directly (8):
- AAMP (angio associated migratory cell protein): involved in, IMP PMID:11969303
- ABL1 (ABL proto-oncogene 1, non-receptor tyrosine kinase): involved in, IBA; IEA
- FGF1 (fibroblast growth factor 1): involved in, ISS; IEA
- GPLD1 (glycosylphosphatidylinositol specific phospholipase D1): involved in, IEA; ISS
- NRP1 (neuropilin 1): involved in, IBA; IEA
- TEK (TEK receptor tyrosine kinase): involved in, ISS; IBA
- WNT5A (Wnt family member 5A): involved in, ISS; IEA
- ZC3H12A (zinc finger CCCH-type containing 12A): involved in, ISS; IEA

Genes annotated directly: involved in, IEA (22):
PRKD2, RIN2, AKT1, RAC1, THBS1, FGF2, PIK3CD, BCAR1, ANGPT1, PTK2B, GRN, FOXC2, ZNF580, ETS1, PLPP3, SMOC2, RHOB, PIK3CB, PRKD1, KDR, PIK3CG, ANGPT4

Genes annotated directly: involved in, ISS (8):
- VEGFA (vascular endothelial growth factor A)
- BSG (basigin)
- FUT1 (fucosyltransferase 1)
- GATA3 (GATA binding protein 3)
- TMEM201 (transmembrane protein 201)
- ITGB1BP1 (integrin subunit beta 1 binding protein 1)
- PRKCA (protein kinase C alpha)
- EMC10 (ER membrane protein complex subunit 10)

Further genes annotated to more specific terms (28):
TGFB1, ANXA1, PDPK1, HMOX1, RHOJ, PLCG1, LGMN, ATP5F1A, CD40, AKT2, HDAC9, SRPX2, P2RX4, FGF18, ADAM17, FGFBP1, SP1, GREM1, PIK3C2A, HSPB1, HDAC7, CIB1, MET, FGF16, GATA2,
TGFBR3, SIRT1, HIF1A

GO term: positive regulation of endothelial cell migration
Any process that increases the rate, frequency, or extent of the orderly movement of an endothelial cell into the extracellular matrix to form an endothelium.
Identifier: GO:0010595
Parent terms: is a regulation of endothelial cell migration; is a positive regulation of cell migration
Regulates: positively regulates endothelial cell migration
Child terms with annotated genes: positive regulation of blood vessel endothelial cell migration (36); positive regulation of endothelial cell chemotaxis (11)
